# borate efflux transmembrane transporter activity

Organism: Mus musculus
Source: Gene Ontology annotations
Aspect: molecular function
Evidence codes: IEA electronic annotation; ISO sequence orthology

Enables the transfer of borate from the inside of the cell to the outside of the cell across a membrane.

Genes annotated directly (1):
- Slc4a11 (solute carrier family 4, sodium bicarbonate transporter-like, member 11): enables, IEA; ISO

Identifier: GO:0080139
Parent terms: is a efflux transmembrane transporter activity
